# Sox2 (SRY (sex determining region Y)-box 2) (part 4 of 8)

Organism: Mus musculus
Source: UniBind robust binding sites
Method: ChIP-seq peaks with a well-placed motif match, within 1000 bases of a transcription start site; from most of the collection's experiments

Genes with a site, most supported first, continued:
Mrps18c, Helq, Gm43511, Dmp1, Gbp9, Gm15446, Galnt9, Ficd, Alkbh2, Ung, Git2, Mlec, Pebp1, Rph3a, Hvcn1, Setd1b, ENSMUSG00000099144, Ccdc92, Gm42588, Ssc4d, Spacdr, Mblac1, Cox19, Ints15, Gm42501,
Arpc1a, ENSMUSG00000106899, Pon2, Asb4, Slc25a13, Tspan12, Gm30270, Tmem229a, Impdh1, Flnc, Gm13833, Lrguk, Slc23a4, Ubn2, Tbxas1, Hipk2, Agk, Zyx, Nfe2l3, ENSMUSG00000102373, Creb5, Gm31520, Particl, Gm22530, Loxl3,
Dok1, Mogs, Ankrd53, 1700124L16Rik, Spr-ps1, Cct7, Pradc1, ENSMUSG00000106784, ENSMUSG00000107561, Gm20426, Trh, Gm44045, Itpr1, ENSMUSG00000107751, Zfand4, Ccdc77, Gm20692, Lrrc23, Gm17089, 4933406J09Rik, Eps8, Lmo3, ENSMUSG00000084477, Kras, Mir295,
Leng9, Gm24537, Zfp787, Gm36371, Tmem160, Gm44589, Mypop, ENSMUSG00000089636, Ppp1r13l, Zfp235, Arhgef1, Cxcl17, Hnrnpul1, Gm44924, Dll3, Map4k1, Eif3k, Mag, Gm12758, ENSMUSG00000086526, Etfb, Etfbl, Klk9, Gm44779, Dkkl1,
Cd37, Ruvbl2, Bcat2, Gm17907, Atp10a, Peg12, Nsmce3, ENSMUSG00000109039, Gm29683, Nr2f2, Gm44738, Aen, Arpin, Iqgap1, BC048679, Gm20744, Gm22177, Gm45223, Tmem126a, Gm44907, Rsf1os1, Klhl35, Lipt2, Gm44571, Fchsd2,
Rrm1, Trim12c, ENSMUSG00000109078, Pik3c2a, ENSMUSG00000108461, Gm23229, ENSMUSG00000108979, Gga2, Nupr1, Maz, Zfp768, Zfp747, B130055M24Rik, 1700008J07Rik, Bcl7c, Mir762, Hmx3, Bub3, Gm45671, Tmem80, Gm14376, Tpcn2, Pnpla6, Trappc5, Gm45231,
Gm45045, ENSMUSG00000109772, Vps36, ENSMUSG00000109237, ENSMUSG00000110148, Zfp703, Ppp2cb, ENSMUSG00000110015, Mir7666, ENSMUSG00000109797, Gm45546, Ankle1, Rab8a, Gm16091, Fam32a, Gm45285, G430095P16Rik, Gadd45gip1, Zfp791, Neto2, Mir8109, Brd7, Gm35963, Gm31518, Gins3,
ENSMUSG00000109615, Exoc3l, Nutf2, ENSMUSG00000110586, Pskh1, Wwp2, St3gal2, ENSMUSG00000110453, Klhdc4, ENSMUSG00000077421, Def8, Gm10719, Mir5618, Atg4d, Gm39302, Elof1, Zfp599, Gm39307, Gm48801, ENSMUSG00000111771, Arhgap32, Fli1, ENSMUSG00000086984, Chek1, Vwa5a,
Tecta, A030010E16Rik, H2ax, ENSMUSG00000105072, Ube4a, Gm22659, Npat, Atm, Ubl7, Pias1, Map2k1, Usp3, Ice2, Gm4978, Gcnt3, ENSMUSG00000111043, Mindy2, Gm27255, Mlip, Slc17a5, Cdc50a, 4930429F24Rik, Gm46146, Htr1b, Cyb5r4,
Gm37477, ENSMUSG00000111258, ENSMUSG00000099491, Slco2a1, Trf, Manf, ENSMUSG00000090207, Tmem115, Amt, Qars1, Shisa5, Myl3, Pdcd6ip, Osbpl10, Oxsr1, Rpsa, Gm24044, ENSMUSG00000111533, Gm47183, Gpkow, Wdr44, Gm14569, Nkap, 5530601H04Rik, Cysltr1,
Col4a5, Gm6451, ENSMUSG00000087505, Gm22023, Gm15227, Vcpip1, Gm39590, Cspp1, Gm38342, Ogfrl1, Gm9884, Gm28415, Actr1b, Tsga10, Gm26805, Rnf149, Fhl2, Inpp1, Hibch, Hspd1, Hspe1, Orc2, Gm15834, Gm11590, Pard3bos3,
Zdbf2, ENSMUSG00000087561, ENSMUSG00000092705, Fzd5, Cnot9, Zfp142, Bcs1l, Retreg2, Epha4, Gm28386, Scg2, Ccl20, Nppc, Gm37447, Ugt1a7c, Ackr3, Lrrfip1, Gm28382, Gm19085, Kif1a, Septin2, Sept2, Pam, Bcl2, Tsn,
Gm26080, Mcm6, Cd55, ENSMUSG00000085526, Rassf5, Blacat1, Chit1, Gm28883, ENSMUSG00000104509, Pla2g4a, Ptgs2, Ptgs2os, Prg4, A830008E24Rik, Tor1aip1, Tor3a, Gm28693, Mettl18, Firrm, Blzf1, Gm32569, Gm16565, Tada1, Ifi211, Smyd3,
Gm38293, Gm38359, Capn2, Gm38332, 4930488B22Rik, 1700034H15Rik, Mir3962, ENSMUSG00000099208, Gm6667, Plekhg1, Gm47760, Gm26581, Epb41l2, Hint3, Dse, 4930591E09Rik, Afg1l, Rtn4ip1, Nus1, Anapc16, Ascc1, ENSMUSG00000112592, Unc5b, Ddx21, Gm47257,
Herc4, Gm29774, Gm47211, ENSMUSG00000052426, Bicc1, Pcbp3, C2cd4c, Cdc34, Ndufs7, Rexo1, Mob3a, Izumo4, Sgta, Mir5615-2, Mir5615-1, Zbtb7a, Tjp3, AU041133, Glt8d2, Gm34184, Gnptab, Slc25a3, Gm4800, Nr2c1, Gm34921,
Gm20110, Syt1, Osbpl8, Phlda1, Caps2, Rab3ip, ENSMUSG00000096357, Gm4065, Dyrk2, Tbk1, Ppm1h, Tspan31, B4galnt1, F420014N23Rik, Timeless, Cs, Rab5b, ENSMUSG00000087111, Pik3ip1, Slc35e4, Rhbdd3, Dbnl, Tbrg4, Grb10, ENSMUSG00000084055,
Dnaaf10, ENSMUSG00000103828, Ugp2, Tmem17, B3gnt2, Gm12065, ENSMUSG00000086725, Psme4, 4930524B15Rik, Gm12108, Rars1, Cyfip2, Sgcd, Trim7, Hspa4, ENSMUSG00000060068, Slc36a3os, ENSMUSG00000086933, Or2w25, Mief2, Mir5100, Kcnj12, Hs3st3b1, Cox10, ENSMUSG00000087497,
Map2k4, Aurkb, Kcnab3os, Sox15, Chrnb1, Gm12313, 9230020A06Rik, Gm22927, ENSMUSG00000092725, Tsr1, Sgsm2, Myo1c, Gosr1, Tlcd1, Supt6, Ift20, Tnfaip1, AA465934, E230016K23Rik, Ypel2, Vezf1, Coil, Trim25, Rsad1, Kat7,
Gm11520, Nxph3, Zfp652os, ENSMUSG00000085578, Hoxb5, Npepps, Srcin1, Krt23, Cnp, Coa3, Mpp3, Plekhm1, LOC115487808, Dcaf7, ENSMUSG00000088702, ENSMUSG00000099125, Gm11712, Psmd12, Fam20a, ENSMUSG00000087259, Gprc5c, Recql5, Sap30bp, Cbx4, Gm11770,
Myadml2, Myadml2os, Rab10, Cenpo, Ptrhd1, Ubxn2a, Wdr35, Gm7126, Gm4804, Gm22748, Gm49697, Gm9318, Eipr1, Dgkb, Immp2l, ENSMUSG00000099407, Gm47552, Sptssa, Ralgapa1, ENSMUSG00000046747, Nkx2-1, Mipol1, Gemin2, Rpl7a-ps1, Gm47979,
Lrr1, Sos2, Prkch, ENSMUSG00000073000, ENSMUSG00000112545, Dcaf5, Srsf5, ENSMUSG00000112880, Acot2, Aldh6a1, Lin52, Abcd4, ENSMUSG00000079036, Slirp, Gm48487, Ptpn21, Efcab11, Rin3, Dicer1, Meg3, ENSMUSG00000089517, Traf3, Mark3, ENSMUSG00000113259, Net1,
Zmynd11, ENSMUSG00000113493, ENSMUSG00000097806, B230303A05Rik, ENSMUSG00000082396, Gm11351, ENSMUSG00000087276, Tubb2a, Gm47127, ENSMUSG00000114800, Slc35b3, ENSMUSG00000096932, ENSMUSG00000114491, Tmem14c, Mcur1, Gm20751, Tpmt, Kdm1b, ENSMUSG00000097375, Cks2, B230219D22Rik, Pcbd2, 1700066J03Rik, Idnk, Gm48295,
Platr25, Mir3074-1, Mir24-1, 1700024I08Rik, Nlrp4f, Zfp458, Gm17039, Gm28044, Zfp953, Zfp729b, 4930525G20Rik, Slf1, 2210408I21Rik, Adgrv1, ENSMUSG00000050334, Msh3, Dhfr, Gm15907, Gfm2, Rps18-ps6, ENSMUSG00000089488, Gm47851, Rnf180, Kif2a, Elovl7,
Gm15324, Cspg4b, A430090L17Rik, Tmem267, 3110070M22Rik, 2610042L04Rik, Nudt13, ENSMUSG00000099966, Sec24c, ENSMUSG00000114875, Kat6b, Actr8, Bmpr1a, Gm32857, 4933425B07Rik, Gm49319, Socs4, Dlgap5, Gm49096, Otx2os1, Gm49342, Pnp, Ear-ps5, Traj30, Traj29,
Mmp14, ENSMUSG00000040840, Gm23596, Rec8, Rabggta, Rp1l1, Bnip3l, ENSMUSG00000093744, Gm49170, ENSMUSG00000089405, Kctd4, ENSMUSG00000115637, Naa16, Pcdh8, Commd6, Uchl3, ENSMUSG00000094275, Spry2, Farp1, Gm9399, Fyb1, Skp2, Gm17044, Sub1, Gm49188,
Gm41300, Gm49077, Trhr, Sybu, ENSMUSG00000060530, Csmd3, Has2os, Gm2582, Derl1, Zhx1, Gm29394, Cyrib, Phf20l1, Tigd5, Slc33a2, Zfp251, 1700025B11Rik, Josd1, Grap2, ENSMUSG00000098745, ENSMUSG00000115931, Cyb5r3, Gm49463, A4galt, Tspo,
Syt10, Abcd2, Ccdc184, Wnt1, Atf1, Cela1, Krt8, Slc61a1, Pcbp2, Ppp1r1a, Nlrc3, Ercc4, ENSMUSG00000116324, Prodh, Gnb1l, Rtl10, Parl, Clcn2, Fetub, Eif4a2, Gm24616, Gm26569, Gm24879, Lmln, Kalrn,
Parp9, Kpna1, ENSMUSG00000097576, Ccdc80, Zpld1, Col8a1, Ftdc2, Cldnd1, 4930547E14Rik, ENSMUSG00000102562, Gm2349, Rwdd2b, Gm49709, Gm49614, ENSMUSG00000116782, A930006K02Rik, Gm49626, Gm49625, Gart, Cbr3, ENSMUSG00000114993, Ripply3, Gm41517, Arid1b, ENSMUSG00000116868,
Pde10a, Airn, Gm49959, Zfp52, Zfp944, Zfp758, Tbc1d24, Rnps1, Pgp, Haghl, Antkmt, Rab11fip3, Crebrf, Cmtr1, Tff2, Gm50138, Gm50455, Gm49999, ENSMUSG00000097305, Brd4, Hnrnpm, Hspa1b, Hspa1l, Hspa1a, ENSMUSG00000092298,
Adgrf2, ENSMUSG00000089849, Mrpl14, Tmem63b, Cnpy3, Foxp4, Yju2, Gm16712, ENSMUSG00000117100, Gm47471, Lama1, Gm41611, Gm49923, Gm49883, Yipf4, Gm50020, Dhx57, Morn2, ENSMUSG00000117375, Six3os1, Mcfd2, ENSMUSG00000088480, Gm18763, ENSMUSG00000117641, Mir1948,
Galnt1, Rprd1a, Sft2d3, Map3k2, ENSMUSG00000097413, Fam53c, Etf1, Pura, Cd14, Wdr55, Zmat2, Pcdhgc4, Gm50223, Sncaip, C330018D20Rik, Dctn4, Gm50247, Sec11c, Pmaip1, Rpl17, Gm50209, Dipk1c, Gm50432, Gm50315, Tigd3,
Cdc42ep2, Dnajc4, Naa40, Mir6991, Gm23246, Or4d11, Mpeg1, Dtx4, Abhd17b, ENSMUSG00000117979, Cdc37l1, Jak2, Rln1, Hectd2, Exoc6, Cep55, Tbc1d12, Tll2, R3hcc1l, 1700039E22Rik, Arl3, Sh3pxd2a, Gm30381, Atrnl1, Eif3a,
Nmt2, ENSMUSG00000086018, Gm13389, Cubn, Msrb2, Gm13347, Arhgap21, Dnlz, ENSMUSG00000086779, Rexo4, Vav2, Brd3, Gm13402, Dync2i2, Pkn3, Phyhd1, Sh3glb2, Dolpp1, Gm13427, LOC139307843, Prrc2b, Fpgs, Hspa5, Lhx6, Ly75,
Cers6, Lrp2, Itga6, ENSMUSG00000086546, Gm14425, Sestd1, Calcrl, Ssrp1, ENSMUSG00000091037, ENSMUSG00000081248, Large2, Mir7221, Tcp11l1, ENSMUSG00000074981, Mettl15, Lgr4, ENSMUSG00000086328, Gm13985, Ino80, Mga, Duoxa1, Ctxn2, Stard7, Slc20a1, ENSMUSG00000081888,
Pcna, ENSMUSG00000087377, Tmx4, Sptlc3, Flrt3, Kif16bos, ENSMUSG00000099304, Zfp1005, 4921509C19Rik, Tcf15, Xkr7, Trpc4ap, 4930405A21Rik, Ift52, Kcng1, Rae1, Gm14413, Il7, Gm16685, Pag1, ENSMUSG00000104092, Impa1, Gm43672, Tbl1xr1, Gm43344,
Gm37652, Gpr160, ENSMUSG00000044434, Fxr1, Gm43077, Gm42693, Dcun1d1, ENSMUSG00000085655, Mir7009, Anxa5, 1810062G17Rik, Abhd18, Pgrmc2, ENSMUSG00000103843, Elf2, Foxo1, ENSMUSG00000105444, Spart, Gm26671, B430305J03Rik, Slc33a1, Nmd3, Gm20754, Ctso, Fga,
Cd1d2, Kirrel1, ENSMUSG00000093230, Ttc24, Gm37584, Lamtor2, Dpm3, Adam15, Zbtb7b, Atp8b2, Ubap2l, Gm53012, Gm45354, Gm16048, Npr1, Setdb1, Ciart, 4930442L01Rik, Dclre1b, Ap4b1, Gm43064, Gm42702, Rnpc3, Gclm, Pde5a,
Casp6, Ostc, Gm43524, Lef1, Gm567, Mir1956, Rap1gds1, Rabggtb, Lhx8, Gm24016, Gm24125, Bpnt2, Ccne2, Rbm12b2, Triqk, Necab1, Ttpa, Prdm13, Coq3, Klhl32, Gm12371, Smu1, Gm829, ENSMUSG00000061619, ENSMUSG00000085020,
Tmem268, 8030451A03Rik, Gm11228, ENSMUSG00000110373, Gm13286, ENSMUSG00000086074, Jun, Fggy, 0610025J13Rik, Ak4, Gm37253, Dhcr24, Tmem59, Spata6, Plk3, Rps8, Snord55, Med8, Szt2, P3h1, Hivep3, ENSMUSG00000096876, Mfsd2a, ENSMUSG00000086443, Gnl2,
2610028E06Rik, AU040320, Ptp4a2, Laptm5, ENSMUSG00000084869, Smpdl3b, Rps6ka1, Paqr7, Srsf10, Gale, Gm37583, Otud3, Micos10, Gm21969, Cplane2, Miip, Fv1, Gm13071, ENSMUSG00000086949, Pik3cd, Phf13, ENSMUSG00000097871, Ski, Agrn, Noc2l,
Fzd1, ENSMUSG00000105864, Steap2, ENSMUSG00000105300, Cdk5, Paxip1, Rbm33, Hadha, Hadhb, Emilin1, Nicol1, Sh3tc1, D5Ertd579e, Gm42551, Lcorl, Adgra3, Gm42460, ENSMUSG00000105054, Arap2, ENSMUSG00000093780, Nsun7, Dancr, Gm43416, Kit, Cep135,
Gm43090, Ereg, Gm19610, Gm33370, Gm17092, Sec31a, Cops4, Coq2, ENSMUSG00000092354, ENSMUSG00000104684, Gm43855, Gbp8, Gbp4, Lrrc8c, Lrrc8d, Rpl5, Fgfrl1, Tmed11, Golga3, ENSMUSG00000086247, Pus1, Pitpnb, ENSMUSG00000099219, Gm27680, Mmab,
Mvk, Pop5, Bicdl1, Fbxw8, Med13l, Dtx1, Trafd1, Gm42020, Cux2, A930024E05Rik, Gm44574, Mphosph9, Mtrfr, Rilpl1, Dhx37, Gm43752, Gm42955, Vkorc1l1, Crcp, Sbds, Gm42992, Gtf2ird2, Pom121, Polr2j, Gal3st4,
Gm43378, Eif2ak1, Zkscan14, Usp12, ENSMUSG00000104845, 2210417A02Rik, Gm43450, Gm42557, ENSMUSG00000106764, ENSMUSG00000106692, 4930528H21Rik, Gm43921, Gm26696, Gm20714, Pdk4, Asns, Mios, Glcci1, Coxfa4, Tmem168, 1110019D14Rik, Ing3, Cadps2, Tnpo3, Smkr-ps,
Mest, Gm13844, Ptn, ENSMUSG00000102988, Or2f1b, Repin1, Gm44965, Nod1, Rpl34-ps1, Gm44130, Rmnd5a, Immt, Gm44771, Gm15402, Dnah6, Nagk, ENSMUSG00000088849, Alms1, Aak1, 2610306M01Rik, Gm44418, Efcc1, Gm44210, Eefsec, Iqsec1,
Tmem43, Chchd4, ENSMUSG00000108574, Gm25852, Gm20705, Setd5, Ghrl, Gm44033, Tmem40, Gm44103, Mlf2, ENSMUSG00000107578, Gm10415, ENSMUSG00000107896, Clec12b, Lrp6, Gm36582, Ptpro, 4930579D09Rik, Gm15706, Mansc4, Prkcg, Cnot3, Tsen34, Mboat7,
Dnaaf3, Rpl28, Isoc2a, Gm45841, ENSMUSG00000087915, Ccdc61, Gm23099, Gm44943, Smg9, Cadm4, Rabac1, ENSMUSG00000108523, Gm45225, Gm20479, Sptbn4, ENSMUSG00000063623, Hspb6, Lin37, Uba2, Dpy19l3, 1600014C10Rik, ENSMUSG00000108332, Gm28807, Napsa, Vrk3,
Zfp473, Med25, Rras, Snrnp70, Gys1, Mir344-2, Selenos, Gm45081, Mef2a, Gm44734, Gm45004, Ticrr, Fes, Ramac, Gm45088, Lrrc32, Thap12, ENSMUSG00000086477, Coa4, Stim1, Trim12a, Ascl3, Ipo7, ENSMUSG00000099803, Mical2,
Far1os, A730082K24Rik, Gm45020, ENSMUSG00000030664, Gm44652, Knop1, Iqck, ENSMUSG00000053081, Usp31, Kif22, Zfp688, Prr14, Fus, Sec23ip, Gm44672, ENSMUSG00000110026, Dhx32, Adam12, 9430038I01Rik, Echs1, Mir210, Phrf1, Syt8, Kcnq1ot1, Mrgpre,
LTO1, Bc1, Arhgef18, Zfp358, Prr36, Arglu1, Gm45592, Thsd1, Gm24335, Tacc1, Thap1, Mak16, Prag1, Trmt9b, Pcm1, ENSMUSG00000110264, Hpgd, Hmgb2, ENSMUSG00000087266, Cilp2, Tssk6, Sugp1, Mau2, ENSMUSG00000079033, Haus8,
Tom1, Gm45822, Gm8077, Prkaca, Gcdh, Trir, Zfp423, Gm45643, ENSMUSG00000110524, Dok4, Adgrg1, Gm5914, Slc7a6os, Prmt7, Cdh3, Cyb5b, Gm16349, Cfdp1, 1700030J22Rik, ENSMUSG00000110470, Map1lc3b, 2810013P06Rik, Spire2, Egln1, Tomm20,
Gm11168, Gm10717, ENSMUSG00000092896, Casp12, 1700019J19Rik, Mre11a, Ankrd49, Smco4, Olfm2, Ppan, Smarca4, Zbtb44, Aplp2, Zfp202, Ubash3b, 1700063D05Rik, 4930546K05Rik, Gm47475, Abcg4, ENSMUSG00000111082, Scn2b, ENSMUSG00000074373, Ncam1, Dlat, Alg9,
Zc3h12c, 4930550C14Rik, Cul5, ENSMUSG00000087801, Gm23407, Neil1, Gramd2a, Gm48805, ENSMUSG00000111033, Anp32a, Gm36033, Zfp609, Gm22145, B230323A14Rik, ENSMUSG00000096160, Gm48124, Gm5745, Gm27211, Lrrc1, ENSMUSG00000088908, Sh3bgrl2, Gm29164, Me1, A330041J22Rik, ENSMUSG00000084703,
9430037G07Rik, 9330159M07Rik, Gm26611, Gm28703, Nmnat3, Prr23a2, Mrpl3, Gm23856, Nicn1, Gm37401, ENSMUSG00000080848, Nktr, Zfp445, Lars2, Limd1, Gripap1, Slc38a5, ENSMUSG00000082757, Gm24535, Rpl39, Slc25a14, Pabir2, Tafazzin, Dnase1l1, Gdi1,
Eif2s3x, Mir676, Atrx, ENSMUSG00000081748, Chm, Rnf128, Mageh1, 9530051G07Rik, Gm15203, Gpm6b, Sgk3, Msc, Stau2, Efhc1, ENSMUSG00000102495, Spata31e2, Cnnm4, ENSMUSG00000104365, Rfx8, ENSMUSG00000102676, Gm29664, Gm29610, ENSMUSG00000090243, Gm8307, Wdr75,
Slc40a1, Gm28320, Gm8419, Stat4, Gm28777, Pms1, Ormdl1, Gm28778, Gm37977, Nrp2, Gm20342, Creb1, Gm28982, Pikfyve, Acadl, Teshl, ENSMUSG00000098697, Gm16582, Gm15841, Gm15181, Farsb, Gm19027, Ap1s3, Mir3535, Chrnd,
Hjurp, Serpinb7, Gm37745, Ccdc93, ENSMUSG00000100257, AA986860, Eif2d, Klhdc8a, Sox13, Gm8596, Prelp, Lad1, Nek7, Cdc73, Glrx2, Gm20631, Stx6, Cep350, ENSMUSG00000102833, Gm37848, Mrps14, Snord80, ENSMUSG00000105780, ENSMUSG00000102817, Gm37767,
ENSMUSG00000087886, Gm18407, Nuf2, Cfap126, ENSMUSG00000091993, Gm37450, Gm2710, Ifi209, Cnst, Sccpdh, Lefty1, Lbr, Mia3, Mtarc1, Mtarc2, Nek2, Gm38037, Mir205, Cd46, Cnksr3, Lats1, Ppil4, Tab2, Ust, Stxbp5,
Gm32283, Reps1, Ect2l, Il20ra, Gm6884, Stx7, Trmt11, Gm47702, Mettl24, BC048559, F930017D23Rik, Qrsl1, Mir1929, Dcbld1, Zfa-ps, Gm20597, ENSMUSG00000071280, Nrbf2, Egr2, Ado, 4930543I11Rik, 4930545H06Rik, Cabcoco1, ENSMUSG00000037747, Mcm3ap,
Ybey, Ube2g2, Polrmt, Eef2, Smim44, ENSMUSG00000076228, Gm16106, Nfyb, Abtb3, Ascl4, Utp20, Amdhd1, Ccdc38, Gm16155, ENSMUSG00000112647, Poc1b, Gm48884, Slc6a15, Acss3, Gm23698, Tspan8, Hmga2, Gm38289, 1700025K04Rik, A730063M14Rik,
Mbd6, Gls2, Ankrd52, Ikzf4, Suox, ENSMUSG00000084211, Osbp2, Gm11961, Ewsr1, Rab1a, Gm12043, Commd1, ENSMUSG00000088010, Dema1, ENSMUSG00000082294, Ppp4r3b, Ccdc88a, Asb3, Gpr75, Fbxw11, Lncucc1, Pank3, Ttc1, 4930597A21Rik, Mir7239,
Mgat1, Gm12200, Cdkl3, Uqcrq, Rad50, Irf1, ENSMUSG00000082380, Gm12224, Gm12243, Gm24582, Lypd8l, Or2t45, Rnf187, Drg2, Alkbh5, Prpsap2, Ttc19, Ncor1, ENSMUSG00000085762, Tvp23b, Ndel1, Arhgef15, ENSMUSG00000088787, Rnf227, Acadvl,
Slc16a11, Gm12319, Gm24143, Inpp5k, Ywhae, Git1, ENSMUSG00000064540, Snord4a, Sdf2, Slc46a1, Rab11fip4, Utp6, Myo1d, ENSMUSG00000109297, Ccl2, Gm17268, ENSMUSG00000098840, Pex12, Acaca, Ggnbp2, Myo19, Pigw, Chct1, Bcas3, Rnft1,
Supt4a, B230206L02Rik, Luc7l3, Col1a1, B4galnt2, Gm11535, ENSMUSG00000078706, Rpl23, Cacnb1, Gm11629, Stac2, Pgap3, Zpbp2, Gsdma3, Gast, Mlx, Cntd1, Aoc3, Aarsd1, Rundc1, Gm27029, Ptges3l, Rpl27, Rundc3a, Gm8738,
Mettl2, Mrc2, Tanc2, Taco1, ENSMUSG00000085255, Gm11716, ENSMUSG00000082544, Arsg, Slc16a6, Sox9, Dnai2, Kctd2, Atp5pd, Nup85, Prpsap1, Tnrc6c, Afmid, Tk1, Birc5, Nptx1, Gm11762, Sirt7, Mir6936, Pycr1, Dcxr,
Qtgal, Atad2b, 4921511I17Rik, ENSMUSG00000113930, ENSMUSG00000113570, Gm48667, Taf1b, Rnaseh1, Gm48904, Agr3, Agmo, Gm7008, Mir1938, Lrrn3, Gm33680, Scfd1, 1700031P21Rik, ENSMUSG00000092949, Nkx2-9, Prps1l3, Fancm, Gm47490, Gm30025, Exd2, Ccdc177,
Cox16, Med6, Nek9, Vash1, Tshr, ENSMUSG00000112598, Gm40893, Gm48147, Gm10433, Gpr68, Lgmn, Cox8c, Ifi27, Ccdc85c, Mok, 4921507G05Rik, Cdc42bpb, ENSMUSG00000106077, Ucn3, Akr1c13, Gm48010, Pitrm1, Gm48262, Gm48870, Gm48682,
Inhba, Zscan26, Or2b6, Vmn1r223, Cmah, ENSMUSG00000084788, Ripor2, Gm18881, A330102I10Rik, Gmds, ENSMUSG00000113965, Gm40909, Fam50b, Cdyl, ENSMUSG00000114708, ENSMUSG00000114329, Gm46411, Riok1, Cage1, Txndc5, ENSMUSG00000114638, Gm48056, Gm5083, Gm27036, 1700029N11Rik,
Fgd3, Gm22199, Gm47554, Gm48550, Mxd3, Lman2, Ddx41, ENSMUSG00000114633, Cxcl14, ENSMUSG00000097399, Kif27, Gm47423, ENSMUSG00000076246, Zfp935, ENSMUSG00000113637, Fbp2, Aopep, Mir27b, Mir23b, Zfp874b, Zfp273, Gm47836, Gm48000, 9330111N05Rik, ENSMUSG00000097793,
Mir9-2, ENSMUSG00000102969, Edil3, Tmem167, Xrcc4, Scamp1, ENSMUSG00000112934, Gm32351, Otp, Hmgcr, Gm48609, Nsa2, Gm48090, Gm9828, Ptcd2, Mrps27, ENSMUSG00000097828, Gm29341, Gm38133, Gm30551, Cwc27, Depdc1b, ENSMUSG00000090358, Plk2, Gm15287,
ENSMUSG00000089785, Sntn, Ube2e2, Saysd1, Ppp3cb, 1810062O18Rik, ENSMUSG00000048628, ENSMUSG00000089887, ENSMUSG00000104183, Erc2, ENSMUSG00000109849, Nisch, Ncoa4, 1700024G13Rik, Gm49203, Ccser2, Psmc6, Gm15601, Wdhd1, Gm49150, 4930447J18Rik, Tmem260, ENSMUSG00000087756, Gm49204, Chd8,
Trav12-2, Trav5-2, Traj23, Traj22, Gm49130, Pck2, Mdp1, ENSMUSG00000058581, Lats2, Gm49361, Gm47694, ENSMUSG00000098914, Ints6, Clu, 1700001G11Rik, ENSMUSG00000098365, Gm49417, Hr, Esd, Pcdh17, Pibf1, Dis3, Tbc1d4, Lmo7, ENSMUSG00000114980,
Acod1, Tgds, Gm49033, Dzip1, Stk24, Ggact, 4930594M22Rik, AA536875, Oxct1, ENSMUSG00000115093, Capsl, 4930556M19Rik, Gm49116, Dnah5, Cct5, Atpsckmt, ENSMUSG00000115834, ENSMUSG00000115127, Rrm2b, ENSMUSG00000115249, Baalc, Rims2, Lrp12, ENSMUSG00000097805, Eif3e,
Mir28c, Samd12, Mtbp, Mrpl13, Has2, Ntaq1, Zfp572, Gm49497, Dnaaf11, Tg, Sla, Ptk2, Gm49066, 4933427E11Rik, Jrk, Top1mt, Eef1d, Hgh1, Mroh1, Cbx6, Npcd, Csdc2, Smim45, Tcf20, Ttll1,
Samm50, Rtl6, Mapk11, Dennd6b, Cimap1b, Gm49445, Tmem106c, Asb8, Snora2b, Ddx23, Gm21917, 1110013H19Rik, Fignl2, Smug1, Gm49482, Pam16, Mettl22, Txndc11, Snx29, Snai2, Prkdc, Mcm4, Dnm1l, Thap7, Gm49785,
P2rx6, Lrrc74b, Smpd4, Abcc5, Abcf3, Gm15760, Eif4g1, Map3k13, Dnajb11, Tbccd1, Gm24201, Snora81, ENSMUSG00000104599, Gm26447, Gm24440, 9030404E10Rik, Lsg1, ENSMUSG00000116946, Gm49404, Tfrc, Snx4, Umps, Ccdc14, Dtx3l, Csta2,
Cd80, Gm9968, BC016579, Gm6914, Cip2a, Ift57, ENSMUSG00000116919, Zbtb11, Arl6, Pros1, Zfp654, Cggbp1, Gm23083, Adamts1, Usp16, Olig2, ENSMUSG00000097139, Morc3, ENSMUSG00000116927, ENSMUSG00000089814, Dyrk1a, Kcnj6, Gm49953, Mx2, ENSMUSG00000023795,
Cldn20, Gm49808, Pnldc1, Wtap, Gm16050, Dll1, Fam120b, Pdcd2, Gm7805, Mmp25, Tnfrsf12a, Paqr4, D330041H03Rik, Mlst8, Tsc2, Nthl1, Mapk8ip3, Rhot2, Luc7l, Kifc5b, Ggnbp1, Uqcc2, Hmga1, Gm49774, Bltp3a,
Rab44, ENSMUSG00000117786, Pde9a, Gm26549, ENSMUSG00000084600, Hsd17b8, Slc39a7, Rxrb, Gm20427, H2-DMa, Tap2, Gm20496, Agpat1, Fkbpl, Gm20461, Neu1, Cchcr1, Tcf19, 2310061I04Rik, Gm16279, Abcf1, Gm20451, Ppp1r11, Gabbr1, Gm6771,
Ptchd4, Gm9104, Tmem151b, Mir6976, Sgo1, Vmac, Clpp, Mir6420, Dreh, Vapa, ENSMUSG00000117335, Gm49925, Tmem200c, Gm38593, Smchd1, Spdya, Gm49880, Gm31235, ENSMUSG00000117187, Dync2li1, Gm49969, ENSMUSG00000098323, ENSMUSG00000099332, ENSMUSG00000098920, Srbd1,
Gm24648, ENSMUSG00000063087, Gm50081, LOC118568368, Ss18, 4933424G05Rik, Ttr, Iws1, Spata24, Gm50318, Pcdha3, Pcdhga1, Gm37118, Pcdhga4, Diaph1, Dcp2, Hsd17b4, Snx24, ENSMUSG00000118153, Ccdc192, 1700066O22Rik, Ndst1, Arsi, Arhgef37, Spink10,
Malt1, Gm50162, Spire1, 4930549G23Rik, Rnmt, Mims1, ENSMUSG00000117889, Poli, Snord58b, Gm26202, Gm10532, Zbtb7c, Txnl4a, Gm47272, Gm50423, 4930592I03Rik, Gm50311, Socs6, Tmx3, Chka, Tbc1d10c, Ppp1ca, Gm50251, Gm50230, Syt12,
Yif1a, 4930481A15Rik, Frmd8, Gm42067, Snx15, Rtn3, Asrgl1, ENSMUSG00000100141, Syt7, Gm16274, 1110059E24Rik, Gm16216, Pabir1, Rcl1, Plgrkt, Brd10, Gm50373, Cstf2t, Atad1, Ffar4, Hps1, Gm16244, Cwf19l1, Nfkb2, 4833438C02Rik,
Slc68a1, Cfap43, ENSMUSG00000118369, Gm50394, Bbip1, Trub1, 1810007D17Rik, ENSMUSG00000091378, Sfxn4, Dclre1c, Suv39h2, Gm13181, Gm13189, Dhtkd1, Atp5f1c, Kin, Sfmbt2, ENSMUSG00000075525, ENSMUSG00000104106, Armc3, Arrdc1, Zmynd19, Lrrc26, Uap1l1, Traf2,
Ajm1, Camsap1, Dipk1b, Med22, Rpl7a, Gm23969, Setx, Odf2, Endog, Tor1b, Fnbp1, Ttc16, Ptrh1, Cutal, Gm43760, Golga1, Qtman, Kif5c, Gm14035, Ermn, Grb14, Dcaf17, Mettl8, 6430710C18Rik, Evx2,
Cwc22, Gm14463, Mir130a, ENSMUSG00000081762, Mtch2, Psmc3, Gm13778, Pex16, Cd82, Ttc17, 2810002D19Rik, Gm13996, Cd59b, Hipk3, Prrg4, Dnajc24, Lin7c, Muc15, Dph6, Gm13972, Gm13973, Ppp1r14d, Chp1, Exd1, Serf2,
Ctdspl2, Mageb3, ENSMUSG00000081219, Bloc1s6, Sema6d, ENSMUSG00000065851, ENSMUSG00000085797, Fgf7, Nphp1, Ttl, ENSMUSG00000087151, ENSMUSG00000103532, Mcm8, Trmt6, Rrbp1, Rbbp9, Syndig1, Nsfl1c, Sox12, ENSMUSG00000082318, Cdk5rap1, Ncoa6, Gm20637, Acss2os, Ndrg3,
Samhd1, 1700060C20Rik, Zhx3, Lpin3, Stk4, Spint4, Gm11465, Sulf2, ENSMUSG00000077698, Rnf114, Gm14258, Zfp217, ENSMUSG00000085949, Vapb, Mtg2, Osbpl2, Tpd52l2, Gm2077, Snx16, Ralyl, ENSMUSG00000102215, Rbis, Ca3, ENSMUSG00000088115, Nlgn1,
Ect2, 1700125G22Rik, Tnfsf10, Mecom, ENSMUSG00000065361, ENSMUSG00000102505, Zfp267, Gm12532, Cetn4, Gm42753, Mfsd8, Gm2011, Gm31415, Gm5846, Pcdh18, Mgst2, Nbea, Tsc22d2, Serp1, Eif2a, ENSMUSG00000106553, P2ry13, Sucnr1, ENSMUSG00000104489, Ptx3,
ENSMUSG00000102191, Pdgfc, Gm16000, 4930565D16Rik, Hapln2, Glmp, ENSMUSG00000078691, Pmf1, Slc25a44, Lenep, Sprr1a, Them4, Rorc, Gm42464, Snx27, Psmd4, H3c15, Sec22b, Gm15999, Reg4, Hmgcs2, ENSMUSG00000085121, Wars2, Gm43465, Gm43135,
Tafa3, Ampd2, Cyb561d1, Gm12525, Wdr47, Vav3, Extl2, Gm43109, Gm29151, F3, Synpo2, ENSMUSG00000086679, Gm43322, Pitx2, Rpl34, Gm42567, Gm43036, Adh5, Gbp7, Gtf2b, Sh3glb1, Dnai3, Ifi44l, Nexn, Gm43400,
Asph, ENSMUSG00000106355, Rad54b, Gm24068, ENSMUSG00000078772, Fbxl4, Ndufaf4, Gm11915, ENSMUSG00000087316, Srsf12, Pigo, ENSMUSG00000096974, Atp8b5, Zcchc7, Xpa, Smc2, Smc2os, Nipsnap3b, Tal2, Gm12511, Tmem245, E130308A19Rik, Mup-ps29, Prpf4, ENSMUSG00000085627,
Cdk5rap2, Frem1, Acer2, Gm13282, ENSMUSG00000073809, Ift74, Cyp2j9, Leprot, ENSMUSG00000087195, Magoh, Orc1, 4930522H14Rik, Faf1, Tmem69, ENSMUSG00000070834, Rnf220, Dmap1, Klf17, Slc2a1, AU022252, Ybx1, Cited4, ENSMUSG00000083679, Mrps15, Lsm10,
Ncdn, Gm12941, Zmym1, Smim12, Rnf19b, ENSMUSG00000087575, Serinc2, LOC108168713, Taf12, Gpr3, Zfp593, Grhl3, Aldh4a1, Pax7, Gm13031, Prdm2, Gm20707, Agtrap, Disp3, Lzic, Nmnat1, Gm13065, Gm23405, Nol9, Tas1r1,
Gpr153, ENSMUSG00000090057, Nphp4, Cdk11b, Gm16023, Plekhn1, Dbf4, Slc25a40, Gm6647, Pus7, Rheb, ENSMUSG00000105375, Cimip2c, Cenpa, Gm43660, Gm10463, Spon2, Nsd2, Slc75a1, Sorcs2, Man2b2, Mir6414, Gm7854, Gm43182, Gm43183,
Gm42983, ENSMUSG00000105224, Ncapg, 1600023N17Rik, ENSMUSG00000105459, Kcnip4, Dhx15, Gm3519, Gm10441, Gm43396, Gm43199, Gm42725, Pds5a, Gm43795, Commd8, Adgrl3, Gm43432, Uso1, Art3, Gm43172, Plac8, Gm42987, ENSMUSG00000094432, Glmn, Pole,
Pxmp2, Gm26953, 1700069L16Rik, Coro1c, Myo1h, Kctd10, Ube3b, Tchp, Sppl3, Coq5, Triap1, Gatc, Gm13842, Gm43122, ENSMUSG00000080412, LOC118568726, Tctn1, Gm15842, Camkk2, Gm43684, Gm43413, Gm43034, Psph, Galnt17, Gm43481,
Nsun5, ENSMUSG00000106476, Pop7, 9130604C24Rik, Mospd3, ENSMUSG00000105408, ENSMUSG00000081228, Ppp1r35, Gpr146, Uncx, Lfng, Gm43703, Foxk1, Slc29a4, Ptcd1, Cpsf4, Gm25091, Gm23202, ENSMUSG00000106674, Gm43690, Stard13, Sgce, Peg10, Gm36406, Cav1,
Gpr37, Pot1a, Lrrc4, Gm43029, Zc3hc1, Cpa5, Mir29b-1, Mir29a, Akr1b8, Agbl3, Zfp398, Zfp777, ENSMUSG00000092928, Mir148a, Hnrnpa2b1, Hoxa3, Gm28308, Mir196b, ENSMUSG00000086427, Tax1bp1, Gm43966, Itprid1, Pde1c, Tigd2, ENSMUSG00000105499,
Foxi3, Mir8112, Ptcd3, Tgoln1, Jkampl, Gm44286, ENSMUSG00000079511, Ccdc142, Dctn1, ENSMUSG00000099263, ENSMUSG00000098591, Vax2, ENSMUSG00000098848, Zfp638, Dysf, Cyp26b1, Add2, Asprv1, Isy1, Gm5577, Gm44105, Xpc, Lsm3, 4930511E03Rik, Kbtbd8,
ENSMUSG00000085413, ENSMUSG00000097834, Gm43946, Jagn1, Gm15082, Gm44331, Washc2, 9530062K07Rik, Or13a1, Bms1, ENSMUSG00000093409, Atp6v1e1, Rimklb, Gm16556, Apobec1, Foxj2, Gm44371, Tex52, Gm44596, Cdkn1b, Gm19434, Gm44401, Cmas, Irag2, ENSMUSG00000107964,
Gm44022, Caprin2, Mir294, ENSMUSG00000107985, Zfp954, Vmn1r78, Vmn1r86, Phf20-ps, Selenow, ENSMUSG00000065893, Gm29443, Ceacam-ps1, Calm3, Pnma8b, Ceacam13, Six5, Eml2, Gpr4, Klc3, Dmrtc2, Lypd4, Cyp2b10, Zfp974, Supt5, Acp7,
Catsperg1, Zfp790, Gm44600, Pmis2, Cep89, Faap24, Gm38285, Gm44573, Zfp977, Zfp976, Dbp, Grwd1, ENSMUSG00000110020, Nomo1, Misfa, Gas2, Cyfip1, 1810008I18Rik, Gm44737, Gm44834, Mesp1, Unc45a, Crtc3, Wdr73, Gm45718,
E230029C05Rik, Gm45182, Gm26862, Gm15413, Tsku, Mrpl48, Gm45399, Or51ac3, Hbb-y, Or52h1, Or6b9, Ric3, Gm45819, ENSMUSG00000109749, Ctr9, Far1, Smg1, 4930583K01Rik, Igsf6, Slc5a11, Arhgap17, Il4ra, Ino80e, Hirip3, Taok2,
Cdipt, Cdiptos, Gm39090, Gm44892, Gm45682, Ppp2r2d, Mapk1ip1, Gm18258, Gm7380, Sirt3, Psmd13, Ptdss2, Pidd1, Gm44930, Ccl25, Mir7654, Lig4, Gm44784, Cfap97d2, ENSMUSG00000098322, Agpat5, 6820431F20Rik, Gm45555, Fgfr1, Erlin2,
Brf2, ENSMUSG00000109674, Tti2, Ubxn8, Gm9951, ENSMUSG00000110178, Eri1, Cldn23, ENSMUSG00000084954, Dctd, Gm17911, Aga, Hand2os1, ENSMUSG00000109930, Tll1, Borcs8, Rfxank, Rab3a, Myo9b, Ocel1, Colgalt1, Zfp617, Zfp961, Calr3, Tmem184c,
Gm45574, Lsm6, Gm45872, Rnf150, Nacc1, Trmt1, Nfix, Calr, ENSMUSG00000087685, ENSMUSG00000110386, Lonp2, Nudt21, Ogfod1, Gm45258, Cklf, Dync1li2, ENSMUSG00000110630, Cdh1, Sntb2, Txnl4b, Dhx38, Chst5, Gm22827, Nudt7, Cmc2,
Cenpn, ENSMUSG00000110494, Cotl1, Foxf1, Gm37497, Zfpm1, Cyba, Spg7, Dpep1, Mir1903, Gm10720, Gm10715, Dync2h1, Kri1, Prkcsh, Odad3, Adamts15, ENSMUSG00000111673, Dcps, Srpra, Foxred1, Rpusd4, Sir2l1, Pate2, Ei24,
Or8b35, Gramd1b, ENSMUSG00000111462, Gm36799, Slc37a4, Gm26306, Phldb1, Pafah1b2, Sik3, Cadm1, Ppp2r1b, Rab39a, Csk, Arid3b, ENSMUSG00000097604, Cd276, Myo9a, Senp8, Gm49334, ENSMUSG00000094201, Csnk1g1, Herc1, Rab8b, Gm38111, Gm37879
